ECM2 (Saccharomyces cerevisiae): relations recorded in curated interaction databases

ECM2 interacts with AAR2 (IntAct) [PMID 16429126]; BUD31 (IntAct) [PMID 16429126]; CCR4 (BioGRID) [PMID 29158339]; CDC40 (IntAct) [PMID 16429126]; CWC22 (IntAct) [PMID 16429126]; CWC25 (IntAct) [PMID 14690591]; ISY1 (IntAct) [PMID 16429126]; LSM1 (IntAct) [PMID 16429126]; LSM2 (IntAct) [PMID 16429126]; LSM4 (IntAct) [PMID 16429126]; LSM5 (IntAct) [PMID 16429126]; LSM6 (IntAct) [PMID 16429126]; LSM7 (IntAct) [PMID 16429126]; LSP1 (IntAct/BioGRID) [PMID 16554755]; MSL1 (IntAct) [PMID 16429126]; PRP19 (IntAct/BioGRID) [PMID 11804584, 11805826, 11884590, 16429126]; RAD50 (IntAct/BioGRID) [PMID 16554755]; SLU7 (BioGRID) [PMID 11158289]; SSA1 (IntAct) [PMID 19536198]; SSA2 (IntAct) [PMID 16429126, 19536198]; TMC1 (IntAct) [PMID 16554755].
ECM2 is in a complex with BUD13 (IntAct) [PMID 14681455, 23742842]; BUD31 (IntAct) [PMID 14681455, 23742842]; CDC40 (IntAct) [PMID 14681455, 23742842]; CWC15 (IntAct) [PMID 14681455, 23742842]; CWC22 (IntAct) [PMID 14681455, 23742842]; CWC25 (IntAct) [PMID 14681455, 23742842]; CWC27 (IntAct) [PMID 14681455, 23742842]; ISY1 (IntAct) [PMID 14681455, 23742842]; MSL1 (IntAct) [PMID 14681455, 23742842]; PRP19 (IntAct) [PMID 14681455, 23742842]; SLU7 (IntAct) [PMID 14681455, 23742842]; SPP2 (IntAct) [PMID 14681455, 23742842]; SYF2 (IntAct) [PMID 14681455, 23742842].